# inward rectifier potassium channel activity

Organism: Arabidopsis thaliana
Source: Gene Ontology annotations
Aspect: molecular function
Evidence codes: IBA biological aspect of ancestor; IDA direct assay; IGI genetic interaction; IMP mutant phenotype

Enables the transmembrane transfer of a potassium ion by an inwardly-rectifying voltage-gated channel. An inwardly rectifying current-voltage relation is one where at any given driving force the inward flow of K+ ions exceeds the outward flow for the opposite driving force. The inward-rectification is due to a voltage-dependent block of the channel pore by a specific ligand or ligands, and as a result the macroscopic conductance depends on the difference between membrane voltage and the K+ equilibrium potential rather than on membrane voltage itself.

Genes annotated directly (9):
- KT2/3 (potassium transport 2/3): enables, IDA PMID:10852932; IBA
- KAT2 (potassium channel KAT1-like protein): enables, IDA PMID:11042178; IBA
- KT5 (K+ transporter 5): enables, IBA
- KAT3 (potassium channel protein): enables, IBA
- CNGC1 (cyclic nucleotide gated channel 1): enables, IGI with SGD:S000001758, SGD:S000003665 PMID:10341447
- SPIK (Shaker pollen inward K+ channel): enables, IMP PMID:11825875; IBA
- KAT1 (1): enables, IDA PMID:8966547; IBA
- KT1: enables, IDA PMID:16895985; IDA PMID:8798465; IBA
- DND1 (Cyclic nucleotide-regulated ion channel family protein): enables, IGI with SGD:S000001758, SGD:S000003665 PMID:10341447

Shown not to apply (1):
- SKOR (STELAR K+ outward rectifier): enables, IDA PMID:9741629

Identifier: GO:0005242
Synonyms: Kir channel activity
Parent terms: is a voltage-gated potassium channel activity; is a ligand-gated monoatomic cation channel activity
